Organism: Homo sapiens
Source: DisGeNET, all sources
Class: Disease or Syndrome

Score 0.1 to 0.3 (1):
DNAH11

Score below 0.1, mostly text-mined (7):
CD63, LTB4R, LTB, LTC4S, YAP1, CYSLTR1, FRMD6

Disease: Asthma, Exercise-Induced
UMLS: C0004099
